Organism: Homo sapiens
Source: Probes & Drugs

Targets (11):
- FFP: biochemical pActivity 4.2
- KMT2A (lysine methyltransferase 2A): biochemical pActivity 4.55
- LMNA (lamin A/C): biochemical pActivity 5.45
- MAPK1 (mitogen-activated protein kinase 1): biochemical pActivity 4.4
- MAPT (microtubule associated protein tau): biochemical pActivity 5.0
- MEN1 (menin 1): biochemical pActivity 4.55
- NPSR1 (neuropeptide S receptor 1): biochemical pActivity 4.9
- RORC (RAR related orphan receptor C): biochemical pActivity 4.78
- S1PR1 (sphingosine-1-phosphate receptor 1): biochemical pActivity 5.01
- S1PR4 (sphingosine-1-phosphate receptor 4): cellular pActivity 6.22
- TGR: biochemical pActivity 5.45

Compound: PD231074
